microRNA set: regulation of cholesterol import (GO:0060620)
Species: Homo sapiens
Database: miEAA, GO Annotations indirect mature

microRNAs (36):
hsa-miR-548ac hsa-miR-548aq-3p hsa-miR-519b-3p hsa-let-7c-5p hsa-miR-548z hsa-miR-6761-5p hsa-miR-519d-3p hsa-miR-20a-5p hsa-miR-4251 hsa-miR-16-5p hsa-miR-106a-5p hsa-miR-4329 hsa-miR-3613-3p hsa-miR-519c-3p hsa-miR-6792-5p hsa-miR-1183 hsa-miR-20b-5p hsa-miR-17-5p hsa-miR-548x-3p hsa-miR-106b-5p hsa-miR-548am-3p hsa-miR-548ah-3p hsa-miR-548bb-3p hsa-miR-548ae-3p hsa-miR-93-5p
hsa-miR-539-5p hsa-miR-548d-3p hsa-miR-4495 hsa-miR-6806-5p hsa-miR-548j-3p hsa-miR-3200-5p hsa-miR-526b-3p hsa-miR-646 hsa-miR-548h-3p hsa-miR-548aj-3p hsa-miR-519a-3p
